Organism: Homo sapiens
Source: Harmonizome dataset TargetScan Predicted Nonconserved microRNA Targets
Set type: microRNA
Association: target gene-microRNA associations predicted using nonconserved miRNA seed sequences
Measurement: association by computational motif search

Genes (408):
ZNF410 ATP6V1B1 KIR3DL2 SPOCK3 KIR2DL4 SMCO1 KIR3DL3 KIR2DL3 SOS1 ZNF546 FCN1 RGS7BP ADRB1 PRDM1 VEPH1 ABLIM2 RAD51B ATF7IP KIR2DL5A SYCE1 KIR2DL5B MYOF HPS5 LDHD KIR2DS4
KIR2DS2 CCSER2 TAF7L TMEM59 HHLA2 HK2 ARID5B IER3IP1 CYP1A2 GRAP2 EXOG KLK7 LOXL3 CLASP1 MXD1 AQP6 HS6ST1 GPR62 RIPK3 SLC28A2 THAP12 SLCO4C1 PRF1 USP3 C16orf82
TM2D2 KRTAP2-1 KIR2DS5 ADGRG6 PABIR3 NCCRP1 GPR158 SEC22C PRPH2 KIAA1549L JMJD8 CBLN4 ITSN2 SLC7A7 SLC45A2 SYK CIDEC CIBAR2 MTMR12 TGFB3 FLT1 RELA TMEM40 VAT1L SDS
BHMT2 OTOR ETV5 PTGS2 NMNAT3 PDE4DIP RNF121 FLYWCH1 CNTLN SH3BP1 RAB5C GALNT17 GFRA3 TRAF5 FAF2 TGFB1I1 JMJD6 WNT5A RUMY4 GRIA1 SFTPB KCNJ4 BICD2 RUMY2 NPR1
RAMP1 PRRX2 AAK1 RPP25 ZDHHC9 C19orf53 JOSD1 CDKN2B R3HDM1 ARSJ VSX2 CLDN10 DECR2 PAXIP1 USP8 TMEM11 CTCFL CREB3L3 FKRP CINP MAP6D1 AGPAT2 EMX2 CAMKV SBF1
CHST2 STK38 LTO1 TRAF1 TNS2 TPST2 ABRAXAS2 PRPF38A VPS26C NDST2 C19orf25 CLTC BGN CNR1 PTGDR CSMD3 CEBPA GNA15 DOCK4 TMEM184A LEPR MARCHF7 GCK TMEM196 ADM
RBM20 PRSS22 NBN EMILIN3 SPATA2L ICOSLG PDK2 ZSCAN2 CRLS1 RNF146 LAPTM4B RNPEPL1 SERPINB3 MCC CDC50B RNF4 TMEM268 SERPINB4 PAX8 RNF24 OLFML1 OR11A1 KDM4A TLE5 LRRC56
EMC8 ALS2 OXTR RASSF6 OTOF SCUBE3 RAB6C VRTN TGIF1 CD300LB TEAD3 TXNDC15 MAB21L3 EIF2A MRTO4 KNCN PAX9 RIC8B SMAD5 COPB2 BRD8 SLC10A7 TMEM45A KAT2B MAK
ISOC1 KRTAP6-3 MUC21 MALT1 NOTCH2NLA P2RY1 GRIN2B UBA7 SSBP3 C9orf152 SP140 IARS1 SRR MFN2 MTRNR2L6 CBX3 SEM1 FBXO40 ACSL5 MTRNR2L9 COBL MYO18B ZNF705D C10orf53 FMNL2
C1orf115 RGS5 DGCR8 TUBD1 GSE1 ARFIP2 SOX7 PLCG1 ATP1B2 PTPRT KIR2DL2 OTUD3 ICE2 MED27 GPATCH4 UCP3 LMO3 CES2 KBTBD12 GEMIN5 KIR3DS1 ATP2B1 ZNF654 INTS6 C15orf61
JPH1 LAYN DCLRE1B PCDH17 CEP44 BRWD3 MSL3 RILPL1 PNRC1 SETBP1 OGFOD3 ABI3 KIR3DL1 GOLGA4 ENDOU SPRED1 ZNF467 APH1A TRIM35 SLC40A1 REXO1L1P LENG9 ZNF140 ZNF576 SDHC
GNL3L CBX2 EBF3 WDR48 NKTR ODF2L PEX6 JADE1 MGAT4B SGSM1 GPR68 COL8A2 AMOTL2 PLA2R1 ST18 RAD52 TMEM182 EXOSC4 ERVV-2 GATAD2B AIDA DYDC2 BUD13 SH2B3 SRSF12
TNKS2 STRA6 KLHDC7A AFF2 NCOR1 STX3 THRB KIF13A SRD5A2 UVSSA GDAP1 TENM3 PROSER3 SLC25A29 HAO2 SNX16 IRX2 MYADM L3MBTL4 ZNF573 VMP1 TLR8 ETV3L BAHCC1 STON1
KCNK5 CMIP SCN4B CAMK2D CNTNAP1 PLEKHG1 SRSF4 ADAMTSL5 SPTB SLC37A3 APPBP2 OLFM1 TOR1A TMEM8B ZNF10 CACNB2 PARM1 CARD14 WFDC10B M6PR LUC7L3 TNFSF13B NAA16 MBL2 EEF2KMT
SHISA9 RAB3B NME4 TMEM39A DCTN6 MAP7D3 RGS4 RAB1A C12orf43 RAB31 MAOB DDB2 FAM86C1P AMER3 WFDC10A PEAK1 CZIB KCTD7 ZNF703 BRINP1 KREMEN1 DIPK2B PPP1R3D MYO5A BRPF3
FAM86B1 NUDT9 SLC30A7 ADAM19 ASB13 TUBGCP5 ZNF529 LDLRAD2 TM4SF18 MLF2 FOXI1 PLEKHH2 PRR11 STRA13 CFTR TSPAN18 DUOX1 CMPK2 U2AF2 ZNF436 SELPLG BTN3A3 MAPRE1 ZNF37A ARHGAP19
SSH2 TMEM63C KIAA0753 ANPEP FRMD4B WDR81 ISX ATP6V0A1

Set: hsa-miR-4322
Link: http://www.targetscan.org/cgi-bin/targetscan/vert_70/targetscan.cgi?mirg=hsa-miR-4322
